# gonadotropin hormone-releasing hormone activity

Organism: Rattus norvegicus
Source: Gene Ontology annotations
Aspect: molecular function
Evidence codes: IBA biological aspect of ancestor; IDA direct assay; IEA electronic annotation

The action characteristic of gonadotropin hormone-releasing hormone (GnRH), any of a family of decapeptide amide hormones that are released by the hypothalamus in response to neural and/or chemical stimuli. In at least mammals, upon receptor binding, GnRH causes the release of follicle-stimulating hormone (FSH) and luteinizing hormone (LH) by the anterior pituitary.

Genes annotated directly (1):
- Gnrh1 (gonadotropin releasing hormone 1): enables, IDA PMID:9256511; IEA; IBA

Identifier: GO:0005183
Synonyms: GnRH activity; gonadotrophin hormone-releasing hormone activity; LH/FSH-RF; LHRH activity; luteinizing hormone-releasing factor activity; luteinizing hormone-releasing hormone activity
Parent terms: is a hormone activity
